# epidermal growth factor receptor signaling pathway

Organism: Rattus norvegicus
Source: Gene Ontology annotations
Aspect: biological process
Evidence codes: IBA biological aspect of ancestor; IDA direct assay; IEA electronic annotation; IEP expression pattern; IMP mutant phenotype; ISO sequence orthology; ISS sequence or structural similarity; TAS traceable author statement

The series of molecular signals initiated by binding of a ligand to the tyrosine kinase receptor EGFR (ERBB1) on the surface of a cell. The pathway ends with regulation of a downstream cellular process, e.g. transcription.

Genes annotated directly (35):
- Abl1 (ABL proto-oncogene 1, non-receptor tyrosine kinase): acts upstream of or within, ISO | involved in, IBA; IEA
- Abl2 (ABL proto-oncogene 2, non-receptor tyrosine kinase): acts upstream of or within, ISO | involved in, IEA
- Adora1 (adenosine A1 receptor): involved in, IMP PMID:19574994
- Adra2a (adrenoceptor alpha 2A): involved in, IEA; ISO
- Adra2b (adrenoceptor alpha 2B): involved in, IEA; ISO
- Areg (amphiregulin): involved in, IDA PMID:15509566; IBA; IEA; ISO
- Arf4 (ARF GTPase 4): involved in, IDA PMID:12446727
- Bcar1 (BCAR1 scaffold protein, Cas family member): involved in, IDA PMID:9325334
- Bcar3 (BCAR3 adaptor protein, NSP family member): involved in, IBA; IEA; ISO
- Btc (betacellulin): involved in, IDA PMID:11564606; IEA; ISO
- Efemp1 (EGF-like fibulin extracellular matrix protein 1): involved in, ISS; ISO
- Egf (epidermal growth factor): acts upstream of or within, ISO | involved in, IDA PMID:2260661; IBA; IEA; ISO
- Egfr (epidermal growth factor receptor): acts upstream of or within, ISO | involved in, IDA PMID:11796513; IMP PMID:15486316; ISO
- Epgn (epithelial mitogen): involved in, ISS; IEA; ISO
- Erbb2 (erb-b2 receptor tyrosine kinase 2): involved in, IBA
- Erbb3 (erb-b2 receptor tyrosine kinase 3): involved in, IMP PMID:14711829; IBA
- Erbb4 (erb-b2 receptor tyrosine kinase 4): involved in, IBA
- Ereg (epiregulin): acts upstream of or within, ISO | involved in, IDA PMID:9990076; ISS; IBA; IEA; 1 more
- Gab1 (GRB2-associated binding protein 1): acts upstream of or within, ISO | involved in, ISO
- Garem1 (GRB2 associated regulator of MAPK1 subtype 1): involved in, IBA; IEA; ISO
- Hbegf (heparin-binding EGF-like growth factor): acts upstream of or within, ISO | involved in, TAS PMID:11956950; IMP PMID:15486316; IBA; IEA; 1 more
- Iqgap1 (IQ motif containing GTPase activating protein 1): involved in, IEA; ISO
- Nrg2 (neuregulin 2): involved in, IDA PMID:9348101
- Plce1 (phospholipase C, epsilon 1): involved in, ISS; ISO
- Plcg1 (phospholipase C, gamma 1): involved in, IDA PMID:7531435; ISO
- Ptk2 (protein tyrosine kinase 2): involved in, IBA
- Ptk2b (protein tyrosine kinase 2 beta): involved in, IMP PMID:16945503; IBA
- Ptpn11 (protein tyrosine phosphatase, non-receptor type 11): acts upstream of or within, ISO | involved in, ISO
- Sack1a (scaffolding CK1 anchoring protein A): involved in, IBA; IEA; ISO
- Shc1 (SHC adaptor protein 1): acts upstream of or within, ISO | involved in, IBA
- Socs5 (suppressor of cytokine signaling 5): acts upstream of or within, ISO | involved in, IEA
- Sos1 (SOS Ras/Rac guanine nucleotide exchange factor 1): acts upstream of or within, ISO | involved in, IEA; ISO
- Sox9 (SRY-box transcription factor 9): involved in, ISS; IEA; ISO
- Src (SRC proto-oncogene, non-receptor tyrosine kinase): involved in, IEP PMID:15856020; IBA
- Tgfa (transforming growth factor alpha): acts upstream of or within, ISO | involved in, TAS PMID:2103501; IBA; ISO

Genes annotated directly: acts upstream of or within, ISO (8):
- Spg21 (SPG21 abhydrolase domain containing, maspardin)
- Dbx2 (developing brain homeobox 2)
- Slc30a10 (solute carrier family 30, member 10)
- Camlg (calcium modulating ligand)
- Abcg2 (ATP binding cassette subfamily G member 2)
- Abcb1a (ATP binding cassette subfamily B member 1A)
- Abcb1b (ATP-binding cassette, sub-family B member 1B)
- Errfi1 (ERBB receptor feedback inhibitor 1)

Genes annotated directly: involved in, ISO (16):
Mapk1 Akt1 Prickle1 Adam17 Mapk3 Vil1 Braf Kif16b Grb2 Pdpk1 Ctnnb1 Pigr Adra2c Dgkq Hdac6 Npr2

Shown not to apply (1):
- Cripto (cripto, EGF-CFC family member): acts upstream of or within, ISO

Identifier: GO:0007173
Synonyms: EGF receptor signaling pathway; EGF receptor signalling pathway; EGFR signaling pathway; epidermal growth factor receptor signalling pathway; ERBB1 signaling pathway; receptor tyrosine-protein kinase erbB-1 signaling pathway
Parent terms: is a ERBB signaling pathway
Child terms with annotated genes: ERBB2-EGFR signaling pathway (8)
